# TG(20:2n6/24:0/22:2(13Z,16Z))

Organism: Homo sapiens
Source: Harmonizome dataset HMDB Metabolites of Enzymes
Set type: metabolite
Association: protein-metabolite associations by manual literature curation
Measurement: association by literature curation

Genes (34):
- LIPE (lipase E, hormone sensitive type)
- APOC3 (apolipoprotein C3)
- APOA5 (apolipoprotein A5)
- CD36 (CD36 molecule (CD36 blood group))
- SLC27A1 (solute carrier family 27 member 1)
- LIPG (lipase G, endothelial type)
- APOE (apolipoprotein E)
- CPT1A (carnitine palmitoyltransferase 1A)
- MOGAT3 (monoacylglycerol O-acyltransferase 3)
- DGAT1 (diacylglycerol O-acyltransferase 1)
- MOGAT2 (monoacylglycerol O-acyltransferase 2)
- PNPLA3 (patatin like domain 3, 1-acylglycerol-3-phosphate O-acyltransferase)
- PNLIP (pancreatic lipase)
- P4HB (prolyl 4-hydroxylase subunit beta)
- PNLIPRP2 (pancreatic lipase related protein 2 (gene/pseudogene))
- PNLIPRP1 (pancreatic lipase related protein 1)
- CES1 (carboxylesterase 1)
- LIPA (lipase A, lysosomal acid type)
- APOB (apolipoprotein B)
- MGLL (monoglyceride lipase)
- MOGAT1 (monoacylglycerol O-acyltransferase 1)
- APOA4 (apolipoprotein A4)
- LPL (lipoprotein lipase)
- LIPF (lipase F, gastric type)
- CPT2 (carnitine palmitoyltransferase 2)
- PLB1 (phospholipase B1)
- DGAT2 (diacylglycerol O-acyltransferase 2)
- CETP (cholesteryl ester transfer protein)
- CPT1B (carnitine palmitoyltransferase 1B)
- CEL (carboxyl ester lipase)
- APOA1 (apolipoprotein A1)
- PNPLA4 (patatin like domain 4, phospholipase and triacylglycerol lipase)
- MTTP (microsomal triglyceride transfer protein)
- LIPC (lipase C, hepatic type)

Link: http://www.hmdb.ca/metabolites/HMDB53345
